# Stem cell, Ovary, Ovarian Cancer

Organism: Mus musculus
Source: CellMarker 2.0
Tissue: Ovary
Condition: Ovarian Cancer

Marker genes (2):
- Cd44 (CD44 antigen): review (PMID 31534498)
- Prom1 (prominin 1): reported as CD133; review (PMID 32754274)

Cell Ontology: CL:0000034
Papers: Multi-omics profiling reveals key signaling pathways in ovarian cancer controlled by STAT4. Theranostics 2019 (PMID 31534498) | Stem cell programs in cancer initiation, progression, and therapy resistance. Theranostics 2020 (PMID 32754274)
